Organism: Homo sapiens
Source: Harmonizome dataset Pathway Commons Protein-Protein Interactions
Set type: interacting protein
Association: protein-protein associations from low-throughput or high-throughput protein-protein interaction data
Measurement: association by data aggregation

Genes (29):
- ASB18 (ankyrin repeat and SOCS box containing 18)
- ASB9 (ankyrin repeat and SOCS box containing 9)
- CD2BP2 (CD2 cytoplasmic tail binding protein 2)
- COPS5 (COP9 signalosome subunit 5)
- DDX17 (DEAD-box helicase 17)
- DDX19B (DEAD-box helicase 19B)
- DDX5 (DEAD-box helicase 5)
- ILK (integrin linked kinase)
- MAPK1 (mitogen-activated protein kinase 1)
- MAX (MYC associated transcriptional regulator X)
- MMS19 (MMS19 cytosolic iron-sulfur assembly component)
- MYC (MYC proto-oncogene, bHLH transcription factor)
- NRF1 (nuclear respiratory factor 1)
- NUAK1 (NUAK family kinase 1)
- PAXIP1 (PAX interacting protein 1)
- PLEKHF2 (pleckstrin homology and FYVE domain containing 2)
- PRKRA (protein activator of interferon induced protein kinase EIF2AK2)
- PRPS1 (phosphoribosyl pyrophosphate synthetase 1)
- PRPS2 (phosphoribosyl pyrophosphate synthetase 2)
- PSPH (phosphoserine phosphatase)
- PTP4A3 (protein tyrosine phosphatase 4A3)
- RPL35 (ribosomal protein L35)
- TAF1 (TATA-box binding protein associated factor 1)
- TMBIM4 (transmembrane BAX inhibitor motif containing 4)
- TNIK (TRAF2 and NCK interacting kinase)
- TRAF6 (TNF receptor associated factor 6)
- UBC (ubiquitin C)
- UBLCP1 (ubiquitin like domain containing CTD phosphatase 1)
- YWHAE (tyrosine 3-monooxygenase/tryptophan 5-monooxygenase activation protein epsilon)

Set: PRPSAP1
phosphoribosyl pyrophosphate synthetase-associated protein 1.  (NCBI Entrez Gene Database, 5635)
Link: http://www.ncbi.nlm.nih.gov/gene/5635
